Transcription factor: SOX5 (SRY-box transcription factor 5)
Species: Homo sapiens
Database: DoRothEA, low-confidence levels D and E
Confidence scale: A (highest, curated) to E (lowest, predicted from motifs or co-expression)

Confidence E, positive mode of regulation (875):
A2M, ABCA6, ABCA8, ABCA9, ABCC9, ABHD14A, ABHD14A-ACY1, ABI3BP, ACACB, ACADL, ACCS, ACOT11, ACSM5, ACSS3, ADAM17, ADAM22, ADAMTS3, ADAMTS5, ADAMTSL3, ADARB1, ADCY5, ADCYAP1R1, ADGRB3, ADGRF5, ADGRG7,
ADGRL3, ADH1B, ADM2, ADRA1A, AEBP1, AEN, AGR2, AGTR1, AGTRAP, AKT3, ALDH1L2, ALDH3B1, ALDH6A1, ALDOA, ALOX12, ALOXE3, AMELY, AMOT, AMOTL1, AMPD1, AMY2B, ANG, ANGPT1, ANGPT4, ANK3,
ANKRD28, ANKRD33B, ANKRD36, ANKRD36B, ANKRD44, ANKRD55, ANKS1B, ANO1, ANO3, ANO4, ANXA4, AOC3, APBB2, APH1B, ARHGAP10, ARHGAP24, ARHGAP28, ARHGAP29, ARHGAP31, ARHGEF17, ARHGEF26, ARHGEF28, ARHGEF6, ARL5C, ARMCX1,
ARMH2, ARPC4, ARPC4-TTLL3, ART1, ASAP2, ASPA, ASPN, ASRGL1, ASXL3, ATF7IP2, ATP1A2, ATP2C2, ATP5MC1, ATP5MJ, ATP6V0B, ATP8B4, ATXN7L1, BACH1, BAD, BCAS3, BCL2, BCL2L13, BHMT2, BLTP1, BMPR1A,
BMPR2, BRWD3, BUD23, BZW2, C11orf97, C14orf132, C19orf84, C1QTNF7, C5, C6orf89, C7, CAAP1, CACNA1C, CACNA2D1, CADM2, CALD1, CAMK1D, CAMSAP2, CAMTA1, CAPNS2, CARMIL1, CASQ2, CAST, CAT, CAV1,
CC2D2A, CCDC167, CCDC170, CCDC179, CCDC3, CCDC68, CCL21, CCNB1IP1, CD163L1, CD302, CDC14B, CDC37L1, CDC42EP3, CDH6, CDK14, CDKL1, CDKN2C, CDO1, CDX2, CECR2, CELF6, CENPB, CENPBD1P, CEP112, CEP126,
CEP295, CEP68, CEP97, CERK, CFAP221, CFAP43, CHDH, CHL1, CHRDL1, CIMIP6, CIP2A, CLDN25, CLIP3, CLSTN2, CLYBL, CMIP, CMYA5, CNRIP1, CNTFR, CNTLN, CNTN1, CNTN4, COBLL1, COG3, COL11A1,
COL14A1, COL21A1, COL24A1, COL4A5, COL5A2, CPE, CPED1, CPQ, CRACD, CRIM1, CRIPTO, CRNKL1, CRTAP, CSPG4, CTNNA3, CTSO, CTTNBP2, CUBN, CUL2, CUL4A, CUX2, CYBRD1, CYP4X1, CYP4Z1, CYTH3,
DACH2, DACT3, DAXX, DBNDD1, DCAF6, DCC, DCN, DCT, DDAH1, DDC, DDR2, DDX17, DDX19B, DDX20, DDX23, DDX52, DEFB108B, DEFB112, DEPDC1, DGKB, DGKH, DHX15, DIAPH2, DIXDC1, DLAT,
DMD, DMGDH, DNAAF3, DNAH1, DNAJA3, DNAJC8, DOCK11, DOCK4, DOK6, DPH2, DPM2, DPY19L2, DSE, DSEL, DYNC2H1, DZANK1, DZIP1, EBF1, ECM2, ECRG4, EDA, EDA2R, EDIL3, EFHD1, EGFR,
EHBP1, EIF1AX, EIF3D, ELAVL4, EMSY, ENPP1, EPB41L2, EPB41L3, EPG5, EPHA3, EPHA5, EPHB6, EPHX1, EPM2AIP1, EPN3, EPOP, EPS8, EQTN, ERAP1, ERC1, ESCO2, ESRRA, ETV1, EVI5, F10,
FABP4, FAM110A, FAM114A1, FAM135A, FAM169BP, FAM171B, FAM177A1, FAM228A, FAM228B, FAM229B, FAT3, FAXDC2, FBLN2, FBLN5, FBXW10, FBXW10B, FER, FERMT1, FERRY3, FGF14, FHIP2B, FHL1, FHL5, FHOD3, FILIP1,
FMR1, FNDC11, FOLH1, FOXN3, FOXP2, FRA10AC1, FREM1, FRY, FRZB, FXN, FYN, GALE, GAS1, GASK1A, GATM, GBP2, GCOM1, GDF10, GFOD1, GFRA1, GGA3, GGCT, GHR, GJB2, GLDN,
GLG1, GLI3, GLIS3, GLYATL1, GNAI1, GNB4, GOLGA6L10, GOLGA6L4, GOLGA6L9, GOLGA8O, GOLGA8R, GOLM2, GPC4, GPC6, GPM6B, GPR22, GPR68, GPRASP1, GRAMD1C, GRIP1, GSG1L, GSPT1, GSTM2, GSTM4, GTF2IRD2B,
GUCA1C, GUCY1A1, GULP1, GZF1, H2AX, H2AZ2, HACD4, HADH, HCFC2, HDAC9, HEATR5A, HEXA, HEXB, HIP1, HLA-DQB1, HLF, HM13, HMCN1, HMGCLL1, HMGXB4, HNMT, HNRNPA1, HPS3, HPS4, HSD17B14,
HTRA1, IBTK, IDS, IFNL1, IGFBP5, IL16, IL17RD, IL18R1, IL23R, IL31RA, IL33R, IL36RN, INPP4B, IRF2BP2, ISCA2, ITGA7, ITGA8, ITIH5, ITM2A, ITM2B, ITPR1, ITSN1, JAG1, JAK2, JCAD,
JHY, JMJD1C, JMY, KAT6B, KATNAL1, KCNA5, KCNAB1, KCNMA1, KCNS1, KCTD3, KIAA1614, KIF13A, KIF18B, KIF3C, KLF8, KLHL7, KLRK1, KRT222, KRT26, LAMA2, LAMB1, LAMC1, LAPTM4A, LARGE1, LARP6,
LATS2, LCA5, LCA5L, LEMD3, LEPROT, LGALS12, LGI3, LGI4, LGR6, LHCGR, LHFPL6, LIFR, LIMCH1, LIN7A, LINGO2, LIPJ, LMBRD2, LMO3, LMOD1, LPAR1, LPCAT2, LRCH2, LRIG1, LRP1B, LRP8,
LRRC34, LRRCC1, LRRK2, LTBP4, LTN1, LUC7L, LYPD6, LYSMD2, LYST, LYZL2, M1AP, M6PR, MACF1, MAGEH1, MAGI2, MAMDC2, MAN2B2, MANBA, MAP7D3, MAPK10, MAPK4, MAPRE2, MARCHF10, MARCHF8, MARK1,
MAT2A, MATN2, MBD3L3, MBD3L4, MBD3L5, MBNL1, MCTP1, MEIS2, MEMO1, MESD, MFAP4, MICA, MICU2, MICU3, MIGA1, MMP28, MPDZ, MPP7, MRAP, MRO, MRPL15, MRPS12, MTPAP, MTURN, MYCBP,
MYCBP2, MYDGF, MYH10, MYLK, MYLK3, MYO16, MYO1F, MYO3A, MYOCD, MYRIP, MYT1L, NAALADL2, NALCN, NAP1L3, NAV3, NCALD, NCF1, NCLN, NCOA4, NDUFAF4, NECAB1, NECTIN3, NEGR1, NEK11, NET1,
NF1, NF2, NFASC, NFIA, NFKBID, NHS, NLGN1, NLGN4Y, NLRC5, NMNAT2, NOL6, NPAS3, NPM3, NPY1R, NPY5R, NR0B1, NR2F2, NR3C1, NR3C2, NRCAM, NRXN3, NTF3, NTRK2, NTRK3, NUMB,
NUP93, NXPE3, NXPH3, OBI1, OCA2, OLFM1, OLFML3, OMD, OPN5, OR10H2, OR1D2, OR4A5, OR4K14, OR51E2, OR52D1, OR56A4, OR5D18, OR5I1, OR5J2, OR5V1, OR8J1, OR9G4, OSBPL1A, OSR2, OTOR,
OXNAD1, P2RY14, P4HA3, PAK3, PAPLN, PARD3, PARD3B, PARM1, PBLD, PCDH10, PCDH19, PCDHB12, PCDHB4, PCMTD1, PCNX1, PCSK2, PDE1C, PDE3A, PDE4D, PDE8B, PDGFRA, PDZD2, PDZRN4, PEG10, PELI2,
PGR, PHB1, PHIP, PID1, PIK3AP1, PIK3R1, PKD2, PKN1, PKN2, PLA2R1, PLCB4, PLCE1, PLCXD3, PLD5, PLEKHA5, PLEKHG3, PLPP1, PLSCR4, PMEPA1, PMP22, PODN, POGLUT3, POLD1, POSTN, POU6F2,
PPM1L, PPP1R12A, PPY, PRAMEF20, PRELP, PRICKLE2, PRKAR2B, PRKG1, PRMT1, PRPF39, PRR15, PSIP1, PTCHD1, PTH, PTK2, PTPN13, PTPN14, PTPN3, PTPRD, PTPRR, PTPRS, QKI, QTMAN, R3HDM2, RAB18,
RAB21, RAB3IP, RABGAP1, RAD21L1, RAD51B, RAI2, RANBP3L, RANBP6, RAPGEF2, RASL12, RASSF8, RBM19, RBMS3, RCAN2, RECK, RERG, RERGL, RETREG1, RGPD5, RGS22, RGS6, RGS7BP, RHOV, RIMS2, RIMS3,
RIPOR1, RMI1, RNASE4, RNF180, RNF183, RNF216, RNF38, RORA, RORB, RRAGB, RRP1, RSF1, RTL5, RTTN, RUNX1T1, S100B, SAMD14, SASH1, SCN3A, SDC2, SEC22C, SEC61A1, SEC61B, SEMA3D, SENP7,
SERPING1, SESTD1, SETBP1, SETDB2, SGCB, SGCD, SGCE, SH3D19, SHMT1, SHOC2, SIPA1L1, SLC12A6, SLC15A1, SLC16A10, SLC16A4, SLC22A10, SLC2A10, SLC2A11, SLC35F1, SLC44A3, SLC44A5, SLC5A11, SLC5A9, SLC66A3, SLC6A16,
SLC7A2, SLC9B2, SLFN13, SLIT2, SMAP1, SMARCA4, SMARCAD1, SMCO3, SMIM12, SMIM19, SMIM2, SMOC2, SMYD4, SNRPF, SNTA1, SNTG1, SORBS1, SOS1, SOX6, SPACDR, SPAG6, SPARCL1, SPATA31G1, SPATA6, SPDYA,
SPEG, SPIDR, SPIN1, SPINK2, SPIRE1, SPMIP4, SPTBN1, SRPRB, SSBP2, SSR2, STARD13, STARD9, STEAP2, STON1, STOX1, SUGCT, SULF1, SUPT6H, SUSD5, SYCP2, SYNRG, SYTL2, TACC1, TACR2, TAMALIN,
TAS2R20, TAS2R50, TASP1, TBC1D5, TBX18, TCEAL2, TCF12, TCF4, TCF7L2, TENM3, TEX11, TEX46, TFG, TGFBR3, THAP6, THRB, TIAM1, TIMM13, TIMM8B, TIMP2, TINAG, TLE2, TM9SF1, TMEM100, TMEM131L,
TMEM132C, TMEM200B, TMEM232, TMEM255A, TMEM268, TMEM47, TMEM74, TMIGD1, TMOD2, TMPRSS11D, TMTC1, TMTC4, TNRC6C, TNS3, TOX, TPTE2, TRHDE, TRIM23, TRPC1, TRPC4, TRPM6, TRPS1, TSC22D1, TSHZ1, TSPAN2,
TSPAN7, TTC28, TTC8, TTLL6, TULP3, UBA2, UBXN8, UEVLD, UGGT2, ULK4, UMODL1, UNC5C, URAD, USP54, UTRN, VEGFD, VGLL3, VIT, VN1R2, VPREB3, VSTM4, WFDC10A, XG, YEATS4, YPEL1,
ZC2HC1A, ZDHHC3, ZDHHC6, ZEB1, ZEB2, ZFP69B, ZFPM2, ZFYVE21, ZHX3, ZNF133, ZNF169, ZNF257, ZNF423, ZNF439, ZNF440, ZNF491, ZNF502, ZNF521, ZNF528, ZNF646, ZNF704, ZNF8, ZNF85, ZSCAN2, ZSCAN31
